Organism: Homo sapiens
Source: Rat Genome Database disease ontology annotations
Evidence codes: IAGP association of genotype and phenotype

Genes annotated directly (16):
- ADA2 (adenosine deaminase 2): IAGP from ClinVar PMID:25741868
- FGFR3 (fibroblast growth factor receptor 3): IAGP from ClinVar PMID:10; IAGP from ClinVar PMID:10053006; IAGP from ClinVar PMID:10607835; 5 more
- DMD (dystrophin): IAGP from ClinVar PMID:23757202
- ITGB4 (integrin subunit beta 4): IAGP from ClinVar PMID:25741868
- TENM3 (teneurin transmembrane protein 3): IAGP from ClinVar PMID:25741868
- ALDH7A1 (aldehyde dehydrogenase 7 family member A1): IAGP from ClinVar PMID:25741868
- USP9X (ubiquitin specific peptidase 9 X-linked): IAGP from ClinVar PMID:25741868
- MFN2 (mitofusin 2): IAGP from ClinVar PMID:25741868
- STK11 (serine/threonine kinase 11): IAGP from ClinVar; IAGP from ClinVar PMID:19340305; IAGP from ClinVar PMID:25741868
- VANGL1 (VANGL planar cell polarity protein 1): IAGP from ClinVar PMID:25741868
- KIT (KIT proto-oncogene, receptor tyrosine kinase): IAGP from ClinVar; IAGP from ClinVar PMID:15790786; IAGP from ClinVar PMID:23020152; 1 more
- SLC39A7 (solute carrier family 39 member 7): IAGP from ClinVar PMID:25741868
- IFT81 (intraflagellar transport 81): IAGP from ClinVar PMID:25741868
- FYB1 (FYN binding protein 1): IAGP from ClinVar PMID:25741868
- LAMA1 (laminin subunit alpha 1): IAGP from ClinVar PMID:25741868
- CP (ceruloplasmin): IAGP from ClinVar PMID:25741868

Genes annotated directly: IAGP from ClinVar (161):
TRDMT1 SELENOI TRMU DDX47 MED23 AUTS2 GABRR1 IL37 CDC123 CHD1 TECTB CDRT15 ATP11C POLA1 DDX54 IRAK1 EIF6 SLC35B4 ZNF587B PTPN11 NPTXR PGAM5 ERO1B OBSCN CCHCR1
ACSM6 GRIP2 POU5F1 AKT2 FANCM SLC9A6 NEB ELP5 DDB1 B3GALT5 RECQL4 RPS23 MARF1 EIF4B MIF4GD MLKL UBA3 ICOSLG PPP1R10 KDM3B CCT2 TPTE2 USP34 HAUS6 OTOP1
DNAJA1 GCNT1 HACL1 DPY19L2 ZPBP ATP2A1 KDM5B PRODH IL2RB GSDMB TUSC3 MINDY3 ACE TPGS2 MYO3A RAD51AP1 FN1 PKMYT1 NTNG1 MYOM3 GNLY ZNF384 NIPBL ATP11AUN MIA2
DDX6 RNF19B DNM2 STAU2 FGD4 IK MUC17 DENND3 ABCC5 ATG4B SNRPA1 TOX4 CIAO1 NUP62CL PRKD3 TRIP12 FGGY APBB2 VPS72 KLHDC4 RGS4 C1orf94 HGF VHL CHAF1A
SPAM1 FCGRT DCUN1D1 TDG TBC1D15 ZAR1L BIRC6 KLHL1 OSGIN2 CACYBP MDC1 SYCP1 ITGAE THOC5 DIS3L PARP6 SCN7A PDE2A DGKZ C22orf42 ARPC1A HSP90AB1 GSTO1 NCAPD2 ZC3H7A
TROAP MACF1 C1S IL17RB EXOSC10 SLC35E1 ERGIC2 ZWILCH ARL5C ZYG11A OTUB1 ARID5B DUS3L LONP1 SMARCAD1 CAMSAP3 TCF19 ZNF432 FUBP1 LRCH4 PTCD3 SAT1 CD109 HEATR3 ASAH2B
SPATA31A3 ENGASE MERTK RPTOR R3HCC1L VARS2 C12orf71 CUL2 TEAD2 FCGR3A SLC16A9

Disease: testicular germ cell cancer
A testicular cancer that has material basis in germ cells.
Identifier: DOID:5557
Synonyms: germ cell tumor of testis; malignant testicular germ cell neoplasm
Parent terms: is a germ cell cancer; is a testicular cancer
